Parasitic Infection Pathways
Homo sapiens, Harmonizome dataset Reactome Pathways 2024

Link: https://reactome.org/PathwayBrowser/#/R-HSA-9824443
Set type: pathway
Association: protein-pathway associations from curated pathways
Measurement: association by literature curation

Genes (165):
ABI1, ABI2, ABL1, ACTB, ACTG1, ACTR2, ACTR3, ADAM17, ADCY1, ADCY2, ADCY3, ADCY4, ADCY5, ADCY6, ADCY7, ADCY8, ADCY9, ADORA2B, AHCYL1, APP, ARPC1A, ARPC1B, ARPC2, ARPC3, ARPC4,
ARPC5, BAIAP2, BRK1, BTK, C3, C3AR1, CALM1, CASP1, CD163, CD247, CD3G, CDC42, CREB1, CRK, CTSG, CYBA, CYFIP1, CYFIP2, CYSLTR1, CYSLTR2, DOCK1, DPEP1, DPEP2, DVL1, DVL2,
DVL3, ELMO1, ELMO2, ENTPD1, ENTPD5, FCGR1A, FCGR2A, FCGR3A, FGR, FURIN, FYN, FZD7, GGT1, GGT5, GNAI1, GNAI2, GNAI3, GNAS, GNAT3, GNAZ, GNB1, GNB2, GNB3, GNB4, GNB5,
GNG10, GNG11, GNG12, GNG13, GNG2, GNG3, GNG4, GNG5, GNG7, GNG8, GNGT1, GNGT2, GRB2, GSDMD, HCK, HMOX1, HSP90AB1, IGH, IGL, IGLL5, IL10, IL18, IL1A, IL1B, IL6,
ITPR1, ITPR2, ITPR3, JUN, LOC102723407, LYN, MAPK1, MAPK14, MAPK3, MAPK8, MEFV, MYH2, MYH9, MYO10, MYO1C, MYO5A, MYO9B, NCK1, NCKAP1, NCKAP1L, NCKIPSD, NFKB1, NFKB2, NLRP3, NOX1,
NOXA1, NOXO1, NT5E, P2RX4, P2RX7, PLCG1, PLCG2, PLK2, PRKACA, PRKACB, PRKACG, PRKAR1A, PRKAR1B, PRKAR2A, PRKAR2B, PRKX, PSTPIP1, PTK2, PYCARD, RAC1, RELA, RHBDF2, SRC, SUGT1, SYK,
TXN, TXNIP, VAV1, VAV2, VAV3, WAS, WASF1, WASF2, WASF3, WASL, WIPF1, WIPF2, WIPF3, WNT5A, YES1
